Organism: Homo sapiens
Source: ChEA3 tissue library, skin
Content: genes co-expressed with the factor in samples of this tissue

Co-expressed genes (300):
RP11-62G11.1, SERPINA2, AC006987.6, RP11-505P4.5, RP11-776A13.2, ADAM24P, FTH1P27, AP000567.27, HLA-S, RP11-640A1.4, RP11-118M12.2, SNAPC5P1, RP11-109E12.4, SIGLEC21P, IGHVIII-20-2, MTND1P5, MTND5P4, OR51A9P, RP11-955H22.4, AC005178.1, CLUHP8, OR4A2P, CTD-2027G2.1, CHMP1AP1, RP11-690C23.5,
RP11-495P10.4, DEFB113, ADIG, RP11-44N17.2, RP11-539D10.2, RP11-503I22.2, OR2B8, OR5AC4P, TEKTL1, DUX4L33, AC103564.6, RESP18, OR5AC1, DUX4L17, HMGB3P13, TM4SF5, GUCY2GP, RBMXL2, OR4H12P, RP11-179D22.1, SLC6A18, SLC9B1P4, VN1R5, OR52I1, CEACAM16,
RP11-242C24.3, FSCB, RP11-536C10.19, WIZP1, FAM27E2, OR2T2, SPATA31D2P, CICP19, CICP18, PTCHD3P2, IL27, UROC1, ENO1P2, FIGLA, CTD-2501O3.2, ACTL7B, IZUMO1R, RP13-726E6.2, RBPJL, RP11-698E18.1, OR51C4P, SNX18P24, RP11-77B22.1, FAM90A8, CYP11B1,
POLR3KP2, OR8A1, ALLC, C20orf202, GNAT3, EIF4BP4, RP13-395E19.4, RPS7P2, HMGB3P32, TARDBPP1, OR7E108P, RP11-182E14.1, RP11-719L21.1, OR10AD1, RARRES2P11, RP11-757O6.4, OR7E87P, OR6C68, SLC7A15P, RP11-74K11.1, GPR31, CH507-254M2.5, BTNL3, CORO7-PAM16, AC092568.1,
RP11-402P6.13, SPATA31D3, SLC22A24, RP11-25D10.2, FAM177A1P1, DUX4L19, TBXT, RP11-613H2.1, IL4, MTND5P8, DMRTC1B, CLUHP10, THAP12P8, TEX101, GAB4, CR848007.5, RP11-807E13.3, AC006987.4, RPS3AP35, RP11-585F1.8, PNLIPRP2, RP1-139D8.6, PGBP, RP4-551E13.2, LMX1A,
KRT18P50, TSEN15P3, RP4-810F7.1, DEFB106A, FAM30C, ELOCP30, RP1-127L4.10, PABPC1P13, ACTR3BP6, ADAM21P1, OR7A3P, RP5-967N21.2, GAD2, RP11-111G20.3, MTND1P26, OR10T2, NPM2, CCT8L1P, UBE2DNL, RP11-98P2.1, RP11-281P11.1, AC010141.4, CTB-60E11.12, VN1R6P, OR5K4,
RP11-38O14.5, FAT1P1, RP11-137P24.5, RP11-810P12.6, RP11-164N20.2, RP4-657M3.2, CYP2AB1P, CCR12P, RPL12P45, KB-226F1.5, RP13-177J6.3, PLA2G12AP2, FTLP18, RP1-90J4.2, MTND2P3, OR4A41P, CTD-2151A2.3, OR2AP1, AC023347.2, SNRPGP1, RP11-434D2.8, AC009969.1, RP11-359P18.8, AC097499.2, RP11-12D5.2,
BMP15, DEFB126, RP11-97F8.1, MARK2P15, FRG2GP, FECHP1, OR4N2, RP11-583F24.4, OR9I3P, SULT1D1P, AC127383.1, GXYLT1P2, RP11-338C15.2, SDR42E1P5, GSTA6P, OR52P2P, COL6A4P2, RP11-61G24.1, MTND5P40, AHSG, OR4A10P, RP11-323I14__A.1, CH17-13I23.2, RPL7P3, AC152010.1,
RP11-432M8.11, OR1G1, OR52B1P, OR1B1, FLYWCH1P1, OR4A47, CEACAMP4, TULP3P1, RP11-131M6.1, RP11-460B17.1, FKBP4P7, RP11-691F15.1, SPINT3, PGLYRP2, IGLL3P, OR3A3, OR7E116P, RP11-501M7.1, RP11-757O6.7, SPATA31A6, MTND1P6, AC087499.7, RBMY1J, C5orf67, GAPDHP54,
KRT18P2, C16orf90, CHAT, NXPE2, OR10R2, TSPY5P, GXYLT1P6, GFRA4, KRT18P48, TRAV1-1, CCDC42, H2AB1, AVPR1B, RGS21, GAPDHP52, ADAM3B, IGHV7-81, OR4F7P, NLRP2B, RP11-554D14.4, PHB1P2, OPTC, MEIKIN, HMGCLL1, BOD1L2,
RP11-598D12.4, DOCK11P1, AC104698.2, TOPORSLP, RP1-85D24.1, VN2R3P, CTC-507E2.2, ARL2BPP4, RP11-350J20.9, KRT8P42, OR2F1, RTEL1P1, ACSM5P1, VDAC1P9, GARIN5B, AC005779.2, CT476828.20, KRT8P46, RBPJP2, CTD-2302E22.1, RP11-511I11.2, PPP1R26P4, NECAP1P1, MCF2L, CICP16,
SLC4A9, OR6C3, DUX4L34, CYP2G1P, DUX4L18, IGLCOR22-1, LLNLF-173C4.1, HAPLN2, CROCC, HDGFL1, BPIFA3, RP11-126O22.8, TRIM43, RP11-846F4.11, RP11-857B24.2, RAX, RP11-452K20.1, CROCCP1, RP11-17M15.2, CICP3, IGBP1P3, RP11-577N1.2, RAD23BP2, ELOA3P, KCNJ9

Transcription factor: MSGN1 (mesogenin 1)
